GO term: striated muscle atrophy
Species: Macaca mulatta
Database: Gene Ontology annotations
Description: A process, occurring in striated muscle, that is characterized by a decrease in protein content, fiber diameter, force production and fatigue resistance in response to different conditions such as starvation, aging and disuse.
Identifier: GO:0014891
Parent terms: is a striated muscle adaptation; is a muscle atrophy
Child terms with annotated genes: skeletal muscle atrophy (2)
Aspect: biological process
Evidence codes: IEA electronic annotation

Genes annotated directly (2):
- MYOG (myogenin): involved in, IEA
- GSN (gelsolin): involved in, IEA

Further genes annotated to more specific terms (2):
- ACTN3 (actinin alpha 3)
- CFLAR (CASP8 and FADD like apoptosis regulator)
